Disease: Charlevoix-Saguenay spastic ataxia
Species: Rattus norvegicus
Database: Alliance of Genome Resources disease annotations
Description: An autosomal recessive cerebellar ataxia that is characterized by early onset of cerebellar ataxia, pyramidal tract signs and peripheral neuropathy, has material basis in homozygous or compound heterozygous mutation in the gene encoding the sacsin protein on chromosome 13q12.
Identifier: DOID:0050946
Synonyms: ARSACS; autosomal recessive spastic ataxia of Charlevoix-Saguenay; SACS; SACS-RELATED CONDITION; spastic ataxia 6, autosomal recessive; spastic ataxia, Charlevoix-Saguenay type
Parent terms: is a autosomal recessive cerebellar ataxia; is a spastic ataxia
Evidence codes: IEA electronic annotation

Associated genes (2):
- Ankfy1 (ankyrin repeat and FYVE domain containing 1): implicated via orthology, IEA based on Ankfy1 (Mmu)
- Sacs (sacsin molecular chaperone): implicated via orthology, IEA based on SACS (Hsa), Sacs (Mmu), sacs (Dre)
